Organism: Mus musculus
Source: DIANA-TarBase v9

Targets supported by HITS-CLIP (4):
Mpzl2, Il6ra, F2rl2, Ndufs4

microRNA: mmu-miR-1903
